GO term: deoxyribonucleoside monophosphate biosynthetic process
Species: Gallus gallus
Database: Gene Ontology annotations
Description: The chemical reactions and pathways resulting in the formation of a deoxyribonucleoside monophosphate, a compound consisting of a nucleobase linked to a deoxyribose sugar esterified with phosphate on the sugar.
Identifier: GO:0009157
Synonyms: deoxyribonucleoside monophosphate anabolism; deoxyribonucleoside monophosphate biosynthesis; deoxyribonucleoside monophosphate formation; deoxyribonucleoside monophosphate synthesis
Parent terms: is a nucleoside monophosphate biosynthetic process
Child terms with annotated genes: purine deoxyribonucleoside monophosphate biosynthetic process (5); pyrimidine deoxyribonucleoside monophosphate biosynthetic process (6)
Aspect: biological process
Evidence codes: IDA direct assay; IEA electronic annotation

Genes annotated directly (4):
- DCK2 (deoxycytidine kinase 2): involved in, IDA PMID:27906638
- DGUOK (deoxyguanosine kinase): involved in, IEA
- DCK (deoxycytidine kinase): involved in, IDA PMID:27906638
- TK2 (thymidine kinase 2): involved in, IEA

Further genes annotated to more specific terms (7):
- DUT (deoxyuridine triphosphatase)
- TK1 (thymidine kinase 1)
- ADK (adenosine kinase)
- RRM1 (ribonucleotide reductase catalytic subunit M1)
- RRM2 (ribonucleotide reductase regulatory subunit M2)
- SHMT1 (serine hydroxymethyltransferase 1)
- TYMS (thymidylate synthetase)
